Organism: Homo sapiens
Source: Enrichr library Rummagene transcription factors
Set type: gene sets mined from supplementary tables of open-access papers
Resource: https://rummagene.com/

Genes (62):
- UNC119 (unc-119 lipid binding chaperone)
- PCBD1 (pterin-4 alpha-carbinolamine dehydratase 1)
- CDKN1A (cyclin dependent kinase inhibitor 1A)
- TCP1 (t-complex 1)
- RAD23B (RAD23 nucleotide excision repair protein B)
- RNF139 (ring finger protein 139)
- MAGI1 (membrane associated guanylate kinase, WW and PDZ domain containing 1)
- IKBKE (inhibitor of nuclear factor kappa B kinase subunit epsilon)
- C3 (complement C3)
- DCC (DCC netrin 1 receptor)
- CD99 (CD99 molecule (Xg blood group))
- PIAS2 (protein inhibitor of activated STAT 2)
- NHERF1 (NHERF family PDZ scaffold protein 1)
- TRAF2 (TNF receptor associated factor 2)
- USP11 (ubiquitin specific peptidase 11)
- MAP2K6 (mitogen-activated protein kinase kinase 6)
- MSN (moesin)
- PLK4 (polo like kinase 4)
- RPA3 (replication protein A3)
- APOA1 (apolipoprotein A1)
- SMAD2 (SMAD family member 2)
- GABARAP (GABA type A receptor-associated protein)
- STX7 (syntaxin 7)
- CCL27 (C-C motif chemokine ligand 27)
- APH1B (aph-1B gamma-secretase subunit)
- BRD7 (bromodomain containing 7)
- PRKD1 (protein kinase D1)
- TRAF6 (TNF receptor associated factor 6)
- HDAC1 (histone deacetylase 1)
- ATF2 (activating transcription factor 2)
- EGR1 (early growth response 1)
- ELF3 (E74 like ETS transcription factor 3)
- DIABLO (diablo IAP-binding mitochondrial protein)
- U2AF2 (U2 small nuclear RNA auxiliary factor 2)
- PPP2R1B (protein phosphatase 2 scaffold subunit Abeta)
- ECT2 (epithelial cell transforming 2)
- RACGAP1 (Rac GTPase activating protein 1)
- UBE2K (ubiquitin conjugating enzyme E2 K)
- PRMT5 (protein arginine methyltransferase 5)
- PSMA8 (proteasome 20S subunit alpha 8)
- SSR1 (signal sequence receptor subunit 1)
- CUL4B (cullin 4B)
- RPS27A (ribosomal protein S27a)
- YWHAE (tyrosine 3-monooxygenase/tryptophan 5-monooxygenase activation protein epsilon)
- CDK6 (cyclin dependent kinase 6)
- LMNA (lamin A/C)
- CKS1B (CDC28 protein kinase regulatory subunit 1B)
- RAE1 (ribonucleic acid export 1)
- CEP76 (centrosomal protein 76)
- FAF1 (Fas associated factor 1)
- VHL (von Hippel-Lindau tumor suppressor)
- VCAN (versican)
- CFLAR (CASP8 and FADD like apoptosis regulator)
- HSF1 (heat shock transcription factor 1)
- UNG (uracil DNA glycosylase)
- MYB (MYB proto-oncogene, transcription factor)
- CD46 (CD46 molecule)
- IKBKG (inhibitor of nuclear factor kappa B kinase regulatory subunit gamma)
- CEP78 (centrosomal protein 78)
- POLR2D (RNA polymerase II subunit D)
- COIL (coilin)
- ODF2 (outer dense fiber of sperm tails 2)

Gene set: PMC4384327-12859 2014 432 MOESM6 ESM.pdf-2-DNMT1 DNMT1
Study: PMC4384327
